# FRAS1

Organism: Homo sapiens
Source: Harmonizome dataset Pathway Commons Protein-Protein Interactions
Set type: interacting protein
Association: protein-protein associations from low-throughput or high-throughput protein-protein interaction data
Measurement: association by data aggregation

Fraser extracellular matrix complex subunit 1. This gene encodes an extracellular matrix protein that appears to function in the regulation of epidermal-basement membrane adhesion and organogenesis during development. Mutations in this gene cause Fraser syndrome, a multisystem malformation that can include craniofacial, urogenital and respiratory system abnormalities. Alternative splicing results in multiple transcript variants. [provided by RefSeq, Oct 2009] (NCBI Entrez Gene Database, 80144)

Genes (1):
UBC

Link: http://www.ncbi.nlm.nih.gov/gene/80144
